Organism: Nakaseomyces glabratus CBS 138
Source: Gene Ontology annotations
Aspect: cellular component
Evidence codes: IEA electronic annotation

Genes annotated directly: located in, IEA (12):
CAGL0D02816g, CAGL0F05621g, CAGL0J01507g, CAGL0K06325g, CAGL0K11440g, HDA1, HHT1, HHT2, HHT3, HST1, HST2, YKU70

GO term: chromosome, subtelomeric region
A region of the chromosome, adjacent to the telomere (on the centromeric side) that contains repetitive DNA and sometimes genes. This region is usually heterochromatin.
Identifier: GO:0099115
Synonyms: subtelomere
Parent terms: is a chromosome, telomeric region
